Organism: Homo sapiens
Source: DSigDB
Evidence: approved drug, PubChem bioassay activity

Targets (2):
- AVPR1A (arginine vasopressin receptor 1A)
- AVPR2 (arginine vasopressin receptor 2)

Compound: Conivaptan hydrochloride
